microRNA set: AARSD1
Species: Homo sapiens
Database: miEAA, miRTarBase mature

microRNAs (1):
hsa-let-7b-5p
